# GLI2 (GLI family zinc finger 2)

Organism: Homo sapiens
Source: ChEA3, GTEx co-expression library
Content: the 300 genes whose expression follows the factor's most closely across GTEx samples

Co-expressed genes (300):
TSHZ3, BNC2, MARVELD1, FKBP7, NFATC4, EVC, RAB34, EVC2, RYK, TTC28, TNRC18, KANK2, COL16A1, ISLR, COL5A1, TMEM200B, COL6A1, EMILIN1, SYDE1, KIF7, DUBR, NR2F2-AS1, TULP3, TGFB1I1, CCDC102A,
COL6A2, DNM3OS, TCEAL4, PABPC5, TIMP2, EFEMP2, PDZRN3, ADAMTS9-AS2, CACNA1H, ZNF665, ATP8B2, NR2F2, ADGRA2, MRGPRF-AS1, FBXL7, ADRB3, CAVIN1, DENND2B, MRGPRF, CEP89, POGLUT3, GLT8D2, MIR100HG, GLI3, BMPR1A,
LAMB2, NRP2, MRC2, CC2D2A, LPAR4, BNC2-AS1, PPP1R12A, CPZ, VCL, CALD1, CRTC3, CORO1C, PRDM5, LZTS2, SSC5D, PARVA, SMARCE1, DPYSL3, ESYT2, CDK15, FOXL2NB, CDH11, AXL, AFAP1, RBPMS,
YAP1, PDGFRA, ILK, UNC45A, FOXL2, LRRC17, CHST14, GAS1RR, JAM3, DVL2, WWTR1, ZNF503, TCEAL1, SMAD5, SIX5, SMO, CNTLN, TEAD3, HECTD2, DVL3, TTC23, SGCE, MSRB3, LINC00857, FGFR1,
FAM114A1, NBL1, FAT4, CRTAP, FERMT2, HCG11, CNPY4, EHD2, ADAM33, CTF1, PDLIM7, ATP2B4, SMTN, TWSG1, KCNMB1, VPS13B, DIO3OS, ROR2, ENAH, DNAJC13, MAMDC2, GABPB2, METTL24, EXT2, SEMA3C,
UBE2Q2P1, OLFML3, MCC, RRAS, AFAP1-AS1, TRIP6, IGFBP5, LHX9, SLC39A13, OLFML1, TLN1, DZIP1L, ACTN1, ABL1, SNX33, B3GNT9, WDR1, PTMS, TRPC1, SRF, LPP, BAG2, LMOD1, VGLL4, FZD7,
HOXC5, ABI3BP, TMSB15B, ZNF559, MYLK, MINDY4, UBE2I, MXRA8, ANTXR2, SLC12A4, MANBAL, PIAS3, DCHS1, TMEM43, NEK9, KLHDC8A, SETBP1, COMMD6, PARD3B, GLIS2, PALLD, TMEM109, GPR161, TCF12, SPART-AS1,
PCOLCE-AS1, PCDHGA6, MFAP2, PDE5A, TMEM9B, HSPG2, IFT81, SELENOM, POGLUT2, NAB2, SEC31A, MYL9, PPT2, RAB23, PKDCC, ATF7, SMG6, MYH11, MYL6, THBS3, STXBP4, DHX35, RTL8B, ZNF512, CPED1,
FER, GLG1, FGD1, LATS1, LAMA4, NPHP3, ANTXR1, LTBP3, NXNL2, SYTL4, NRK, OSBPL5, FOXP1, C1QTNF7, DOCK7, FKBP10, ARHGAP10, SCMH1, SETD1B, MKX, SSBP2, CNN1, BOC, CD99, TCF7L1,
TBC1D2B, CSRP1, DORIP1, ANGPTL1, SPART, LINC02102, MYOCD, STX2, ZNF471, LINC01638, ADARB1, GFOD3P, FKBP9, NPR2, ARNT, FLNA, WT1-AS, SCARF2, LDB1, PTPN21, PPP1R12B, PAWR, MICA, PCDHB9, ADAMTSL1,
DDR2, LIMS2, ARHGEF25, PGM5, ARMCX1, COL5A2, FBXL22, LINC01391, CAVIN3, SEC23A, ZFTA, LSM14A, HOXD4, PXDN, ZNF454, ITGB1, ADH5, BCL9L, MSH6, LGALS1, ZNF609, MAGED2, PRIMPOL, PODN, GPC6,
RBMS1, MAP7D3, CYTH1, MYADM, ARX, PCDHGB3, ARMCX4, TCEAL9, IGSF10, PBX1, PTK7, PKD2, FBXO17, ATL3, PDGFRB, PBRM1, GPX8, RPL5, KIAA0319L, LETR1, PRICKLE2, CD27-AS1, BCL7C, WFIKKN2, KCTD10
